AP5M1 (Homo sapiens): relations recorded in curated interaction databases

AP5M1 interacts with AP5B1 (IntAct/DIP/BioGRID) [PMID 22022230, 26186194, 28514442, 33961781]; AP5S1 (IntAct/DIP/BioGRID) [PMID 22022230, 33961781]; ASB9 (BioGRID) [PMID 33961781]; CKMT2 (BioGRID) [PMID 33961781]; DCAF4 (IntAct/BioGRID) [PMID 26186194, 28514442, 33961781]; GTF3C3 (BioGRID) [PMID 26186194]; HSPA12A (BioGRID) [PMID 33961781]; HSPA12B (BioGRID) [PMID 33961781]; PAX6 (IntAct/BioGRID) [PMID 26496610]; SPG11 (IntAct/BioGRID) [PMID 26186194, 28514442, 33961781].
AP5M1 is in a complex with AP5B1 (IntAct/CORUM) [PMID 10611976, 14681455, 22022230, 23167973, 23825025]; AP5S1 (IntAct/CORUM) [PMID 10611976, 14681455, 22022230, 23167973, 23825025]; AP5Z1 (IntAct/CORUM) [PMID 10611976, 14681455, 22022230, 23167973, 23825025]; SPG11 (CORUM) [PMID 23825025]; ZFYVE26 (CORUM) [PMID 23825025].